# rhombomere 4 neural fold

Organism: Mus musculus
Source: Alliance of Genome Resources curated wild-type expression
Aspect: anatomical structure

Genes expressed here (1):
- Zeb1 (zinc finger E-box binding homeobox 1): (TS13, knock-in reporter) PMID:16598713

Further genes annotated to more specific terms (2):
- Crabp2 (cellular retinoic acid binding protein II)
- Olfm1 (olfactomedin 1)

Identifier: EMAPA:16303
Parent terms: is a rhombomere neural fold; part of rhombomere 4
Child terms with annotated genes: rhombomere 4 neural crest (2)
